# spermatogenic failure 94

Organism: Homo sapiens
Source: Rat Genome Database disease ontology annotations
Evidence codes: IAGP association of genotype and phenotype

A spermatogenic failure characterized by multiple morphologic abnormalities of the sperm flagella and markedly reduced progressive sperm motility that has material basis in homozygous mutation in the CCDC146 gene on chromosome 7q11.23.

Genes annotated directly (1):
- CCDC146 (coiled-coil domain containing 146): IAGP from ClinVar; IAGP from OMIM; IAGP from ClinVar PMID:25741868; 1 more

Identifier: DOID:0070593
Synonyms: SPGF94
Parent terms: is a autosomal recessive disease; is a spermatogenic failure
